Organism: Homo sapiens
Source: DSigDB
Evidence: approved drug, PubChem bioassay activity

Targets (7):
- ABCB1 (ATP binding cassette subfamily B member 1)
- BAZ2B (bromodomain adjacent to zinc finger domain 2B): Potency 50.1187 uM
- CTDSP1 (CTD small phosphatase 1)
- GLS (glutaminase): Potency 11.2202 uM
- ITGA4 (integrin subunit alpha 4)
- POLB (DNA polymerase beta): Potency 12.5893 uM
- WEE1 (WEE1 G2 checkpoint kinase)

Compound: CEFOXITIN SODIUM
